Abnormal Sperm Axoneme Morphology MP:0009838
Mus musculus, Enrichr library MGI Mammalian Phenotype Level 4 2024

Set type: genes associated with a phenotype
Resource: http://www.informatics.jax.org/

Genes (50):
Bbs7, Pla2g3, Dnah2, Fbxo24, Lrguk, Ttll5, Spmap2, Cfap206, Kpna4, Cfap69, Lrrc46, Lrrc23, Dnah8, Ttc21a, Tssk3, Prss50, Katnb1, Pmfbp1, Meig1, Spag17, Rfx2, Cfap70, Hoatz, Rpl39l, Agbl5,
Drc7, Fshr, Odf2, Neurl1a, Tnp2, Mns1, Cfap43, Eno4, Ttll9, Cep78, Drc1, Arl2bp, Cetn1, Mkrn2, Tekt2, Adgb, Tulp2, Cfap57, Iqcg, Cfap44, Cfap65, Spag6, Dnaaf6, Ccdc42, Cfap119
